# Golgi cis cisterna membrane

Organism: Canis lupus familiaris
Source: Gene Ontology annotations
Aspect: cellular component
Evidence codes: IBA biological aspect of ancestor; IEA electronic annotation

The lipid bilayer surrounding any of the thin, flattened compartments that form the cis portion of the Golgi complex.

Genes annotated directly (2):
- SLC30A7 (solute carrier family 30 member 7): is active in, IBA | located in, IEA
- SLC30A5 (solute carrier family 30 member 5): is active in, IBA | located in, IEA

Identifier: GO:1990674
Synonyms: cis-Golgi cisterna membrane; Golgi apparatus cis cisterna membrane
Parent terms: is a Golgi cisterna membrane; part of Golgi cis cisterna
